Gene set: DGCR8
Species: Homo sapiens
Database: Harmonizome dataset Pathway Commons Protein-Protein Interactions
Description: DGCR8 microprocessor complex subunit. This gene encodes a subunit of the microprocessor complex which mediates the biogenesis of microRNAs from the primary microRNA transcript. The encoded protein is a double-stranded RNA binding protein that functions as the non-catalytic subunit of the microprocessor complex. This protein is required for binding the double-stranded RNA substrate and facilitates cleavage of the RNA by the ribonuclease III protein, Drosha. Alternate splicing results in multiple transcript variants. [provided by RefSeq, Jun 2010] (NCBI Entrez Gene Database, 54487)
Link: http://www.ncbi.nlm.nih.gov/gene/54487
Set type: interacting protein
Association: protein-protein associations from low-throughput or high-throughput protein-protein interaction data
Measurement: association by data aggregation

Genes (59):
- ACIN1 (apoptotic chromatin condensation inducer 1)
- APP (amyloid beta precursor protein)
- BCLAF1 (BCL2 associated transcription factor 1)
- BMI1 (BMI1 proto-oncogene, polycomb ring finger)
- C1orf35 (chromosome 1 open reading frame 35)
- CDKN2A (cyclin dependent kinase inhibitor 2A)
- CDT1 (chromatin licensing and DNA replication factor 1)
- CUL3 (cullin 3)
- DDX17 (DEAD-box helicase 17)
- DDX5 (DEAD-box helicase 5)
- DHX9 (DExH-box helicase 9)
- DROSHA (drosha ribonuclease III)
- EEF1D (eukaryotic translation elongation factor 1 delta)
- EIF4A3 (eukaryotic translation initiation factor 4A3)
- ERH (ERH mRNA splicing and mitosis factor)
- FLII (FLII actin remodeling protein)
- FUS (FUS DNA/RNA binding protein)
- HDAC1 (histone deacetylase 1)
- HDAC2 (histone deacetylase 2)
- HNRNPC (heterogeneous nuclear ribonucleoprotein C)
- HNRNPH1 (heterogeneous nuclear ribonucleoprotein H1)
- HNRNPR (heterogeneous nuclear ribonucleoprotein R)
- HNRNPU (heterogeneous nuclear ribonucleoprotein U)
- HSPA5 (heat shock protein family A (Hsp70) member 5)
- HSPA8 (heat shock protein family A (Hsp70) member 8)
- ILF3 (interleukin enhancer binding factor 3)
- KHSRP (KH-type splicing regulatory protein)
- LUC7L (LUC7 like)
- LUC7L2 (LUC7 like 2, pre-mRNA splicing factor)
- MAGOH (mago homolog, exon junction complex subunit)
- MAPK1 (mitogen-activated protein kinase 1)
- MAPRE2 (microtubule associated protein RP/EB family member 2)
- NAT10 (N-acetyltransferase 10)
- NUCLEOLIN (nucleolin multifunctional protein)
- PABPC1 (poly(A) binding protein cytoplasmic 1)
- PCBP1 (poly(rC) binding protein 1)
- PLEK2 (pleckstrin 2)
- PNN (pinin, desmosome associated protein)
- PPIG (peptidylprolyl isomerase G)
- PRMT1 (protein arginine methyltransferase 1)
- PRPF4 (pre-mRNA splicing tri-snRNP complex factor PRPF4)
- PYCR3 (pyrroline-5-carboxylate reductase 3)
- RAE1 (ribonucleic acid export 1)
- RBM39 (RNA binding motif protein 39)
- RBM8A (RNA binding motif protein 8A)
- RPRD2 (regulation of nuclear pre-mRNA domain containing 2)
- SON (SON DNA and RNA binding protein)
- SRPK1 (SRSF protein kinase 1)
- SRPK2 (SRSF protein kinase 2)
- SRPK3 (SRSF protein kinase 3)
- SRRM2 (serine/arginine repetitive matrix 2)
- SRSF2 (serine and arginine rich splicing factor 2)
- SRSF7 (serine and arginine rich splicing factor 7)
- SRSF8 (serine and arginine rich splicing factor 8)
- THRAP3 (thyroid hormone receptor associated protein 3)
- TP53 (tumor protein p53)
- U2AF1 (U2 small nuclear RNA auxiliary factor 1)
- YAP1 (Yes1 associated transcriptional regulator)
- YTHDC1 (YTH N6-methyladenosine RNA binding protein C1)
